Organism: Rattus norvegicus
Source: Gene Ontology annotations
Aspect: biological process
Evidence codes: IEA electronic annotation; ISO sequence orthology

Genes annotated directly (3):
- Nacc2 (NACC family member 2): involved in, ISO
- Rps3 (ribosomal protein S3): involved in, ISO
- Rps3l1 (ribosomal protein S3 like 1): involved in, IEA

Genes annotated directly: acts upstream of or within, ISO (6):
Fbh1, Pias4, Plscr1, Mtch2, Rad9a, Skil

Further genes annotated to more specific terms (4):
Knl1, Rpl26, Steap3, Tp73

GO term: positive regulation of intrinsic apoptotic signaling pathway in response to DNA damage
Any process that activates or increases the frequency, rate or extent of intrinsic apoptotic signaling pathway in response to DNA damage.
Identifier: GO:1902231
Synonyms: up regulation of intrinsic apoptotic signaling pathway in response to DNA damage; up-regulation of intrinsic apoptotic signaling pathway in response to DNA damage; upregulation of intrinsic apoptotic signaling pathway in response to DNA damage
Parent terms: is a regulation of intrinsic apoptotic signaling pathway in response to DNA damage; is a positive regulation of intrinsic apoptotic signaling pathway
Regulates: positively regulates intrinsic apoptotic signaling pathway in response to DNA damage
Child terms with annotated genes: positive regulation of intrinsic apoptotic signaling pathway in response to DNA damage by p53 class mediator (4)
